# ARNT (aryl hydrocarbon receptor nuclear translocator)

Organism: Homo sapiens
Source: ChEA3, Enrichr query co-occurrence library
Content: the 300 genes that most often appear with the factor in gene lists submitted for enrichment analysis

Co-occurring genes (296):
NCOA3, BHLHE40, STAT3, JUN, MYC, EGR1, PXDN, SP1, PDPK1, CTDSP2, FOS, PIK3R1, PKN1, SMAD3, HIF1A, TCF7L2, EP300, FOXO3, PRKCSH, HHAT, VEGFA, DDR2, CREBBP, TRAF3, RUNX1,
CREB1, NR3C1, HOOK2, NCOR2, CDKN1A, CTNNB1, SMAD4, IGF1R, EGFR, TCF7L1, POLR1G, MAX, NFIA, STAT1, PTEN, MEF2D, NFKB1, BCL6, NFE2L2, EFNA2, FOXO1, RARA, KLF4, TCF12, AHR,
PIGU, CEBPB, TXNIP, TP53, ETS1, GNPDA1, CCND1, AHNAK, ZEB1, EPAS1, EPRS1, RXRA, NCOA2, RB1, PRNP, MCL1, SMAD2, NCOA1, RREB1, PTK2, BMAL1, ARID5B, FN1, NCOR1, NF1,
BCL2, WNK1, HOOK1, MEF2A, DUSP12, FOSL2, FGFR1, ESR1, GSK3B, CHD6, YY1, CD44, KLF6, ZNF148, AKT3, LRIG1, SMARCA2, DLEC1, HNRNPU, MBNL1, FLNB, JUND, MYB, ETS2, NFIB,
IL6ST, CUX1, SREBF1, ATF3, SMARCA4, MDM2, JAK1, TEAD1, JUNB, AKAP13, BRCA1, CSNK1A1, ZEB2, SP3, DST, PRKCA, TFRC, PBX1, RORA, ARID1A, AURKB, PPARG, ITGB1, ZMIZ1, FANCA,
MELTF, APP, LMNA, STAT6, NOTCH1, HSP90AA1, RERE, CLOCK, POU2F1, ROCK2, GDNF, CDK6, KMT2C, SREBF2, NOTCH2, MAPK1, FOXP1, RELA, AFF4, BTG2, MRTFA, PITRM1, CFLAR, DNPEP, POLR1B,
RBPJ, PDE4DIP, NFAT5, NRP1, TGFBR2, RUNX2, PARP1, CTNND1, ATM, STAT5B, MDM4, HOOK3, KRAS, NR5A1, MITF, PPARA, ELK4, LPP, NFIC, MAP4K4, MAPK14, SLC2A1, DPYSL2, HIVEP2, JARID2,
IRS2, KDM5B, FYN, TBL1XR1, ETV6, DDX17, CHD2, ATP2A2, AKR1B1, ERBIN, CREB3L2, BMPR2, CLTC, CCND2, HSPA8, SIN3A, ITM2C, NR4A1, ZFP36L1, ARHGEF12, PTP4A3, SGK1, ATP2B4, LCOR, MAPK8,
KAT6A, NDRG1, BIRC6, CCND3, HDAC4, PICALM, CAMK2D, AKT1, ZFHX3, HBP1, KMT2A, MACF1, CDKN1B, SVIL, IRF2, PRKAR1A, E2F3, BCL2L1, HDAC1, DDIT4, DNMT3A, MYH9, GNAS, GATAD2B, FUBP1,
CHD9, AFF1, HSP90AB1, TIMP2, ADD3, KLF9, CBLB, APC, ITPR1, USP9X, TNRC6B, SPEN, TINAGL1, KLF13, PGAP3, KIF1B, INSR, HMOX1, VCL, CHEK2, SPAG9, REL, IRF1, SRCAP, BCL2L11,
ABCA1, ENO1, HIPK2, GLUL, SMARCC2, ATF4, SLC38A2, PTPN11, ATXN1, SETDB1, CREM, SMAD7, TSC1, PML, HMGA1, KLF3, MBNL2, BBX, NFYA, DAPK1, XBP1P1, JAK2, PIK3CA, MTOR, PPP1R12A,
NSD1, ASH1L, RHOB, ACTN1, VDR, UBR5, IQGAP1, PKM, LDLR, TPM1, PTCH1, SOS1, CELSR1, LAMC1, RNASE3, ID2, DUSP6, ARID4B, KLF10, IKBKB, CITED2
